SON (SON DNA and RNA binding protein)
Homo sapiens, ChEA3 tissue library, prostate

Content: genes co-expressed with the factor in samples of this tissue

Co-expressed genes (300):
TNRC6B, USP34, SETD2, KMT2C, EP300, ZKSCAN1, AFF1, WDFY3, TTC3, BPTF, NCOR1, DDX17, UTRN, CHD6, SYNRG, SETD5, TNRC6A, ARID1B, BLTP1, SPDYE16, UBN2, BIRC6, ZNF587, USF3, NKTR,
ZNF507, PHC3, FAM193A, NR2C2, NFAT5, ATXN7, MRTFB, MPDZ, SMG1, LPP, ZNF721, HIPK2, MAML3, CDK12, KMT2A, MYO9A, ZNF236, RALGAPA1, GOLGB1, TSC1, TNRC6C, BOD1L1, VPS53, CHD9, RBM33,
ZZEF1, ZNF814, KAT6A, INO80D, NCOA6, HOOK3, LATS1, KANSL1, ZNF841, NF1, DIP2A, KMT2E, AFF4, SRRM2, ZNF264, BRAF, LRCH3, ZNF462, NFIB, ZNF407, RP11-274B21.1, BRWD1, NCBP3, RREB1, FAM120B,
OGT, SCAF8, AFDN, ASH1L, ATXN7L1, RSKR, ADNP, MECP2, DOP1B, RP11-124L9.2, TRRAP, TET2, GK5, KDM5D, CFLAR, CHD2, FBXL20, SUGP2, ATXN2, ALMS1, SMAD2, UTY, ZBTB20, ZNF417, SENP6,
LONRF2, ZNF875, TSHZ2, ANKRD36, NIPBL, ZNF292, MAGI1, ZNF587B, ATRX, RALGAPA2, GPATCH2L, REV3L, EP400P1, HECTD4, ENOSF1, GCC2, POLR2J3, HMBOX1, RALGAPB, AAK1, SETBP1, RP11-188C12.2, GOLGA4, CPLANE1, FARP1,
HELZ, BAZ2B, MON2, SETX, CBFA2T2, IRGQ, AHI1, LRRC37A2, SPDYE5, RAB11FIP1P1, XRN1, SMG1P1, GRK3, ARFGEF3, SECISBP2, EP400, ZNF160, CLMN, ZNF577, ARIH1, WDR27, PIKFYVE, LONP2, ZNF609, CDK13,
MKLN1, EPG5, ANKHD1, ZNF780B, ATAD2B, ZMAT1, MDN1, PCLO, ARHGEF38, DPY19L3, NPIPB5, NHLRC2, ZNF621, CREBBP, PSMD10P1, RNF213, SMG1P3, NBEA, HERC1, BRD10, TAB3, LRRC37A4P, CLEC16A, RGPD6, CRYBG3,
ZNF528, YLPM1, NSD3, N4BP2, ZNF606, ARHGEF12, RFFL, ZNF808, DMTF1, GARRE1, RPL32P3, FRYL, ZNF432, PPP1R9A, LRRC37A3, ATXN1, SCAF11, DENND4C, HERC2P9, TACC1, NPIPB4, DYRK1A, PRR14L, ANKRD12, PHYKPL,
MGA, TET3, SPDYE3, MBD5, MED28, ZNF708, SLC22A5, EHMT1, ZNF493, NAIP, VPS13C, SLC23A2, MTCL2, PHACTR2, ATG2B, N4BP2L2, PARD3B, PHF12, RBM47, TP53BP1, MAVS, HNRNPH1, MSI2, ZMYM2, DOCK5,
ZNF483, WNK1, RELCH, ZNF562, POU2F1, TULP4, RUFY3, PCM1, ERCC6L2, RGPD5, SLC22A23, SORBS2, BRD4, SHPRH, ZNF445, TRIM56, ARID2, KDM5A, ZNF704, ZNF431, MED13L, AKAP13, LRP6, ZBED6, RANBP2,
MDM4, ZNF506, PLEKHM3, ZNF418, DENND11, ZNF141, KMT2D, PHF21B, ZNF671, ZNF83, CPNE4, CREB3L2, KIF13B, L3MBTL1, NPHP3, FAM241A, BICRAL, CSPG4P12, IQCN, SEC16A, ATF7IP, ABI2, SMAD4, UBAP1L, SBF2,
PNISR, SENP5, ZNF552, ZKSCAN8, MPV17L, AP000347.2, ZNF649, ETF1P2, DAAM1, TAF1, ZNF91, INSR, ANKRD36B, NRDE2, TAOK1, SPG11, VPS13D, SMG6, RC3H1, ZNF529, ADGRV1, NFIC, TMEM131, C2CD3, SPDYE2
